Organism: Mus musculus
Source: Gene Ontology annotations
Aspect: cellular component
Evidence codes: IBA biological aspect of ancestor; IEA electronic annotation; ISO sequence orthology; ISS sequence or structural similarity

Genes annotated directly (2):
- Rad51c (RAD51 paralog C): part of, ISS; IBA; IEA; ISO
- Xrcc3 (X-ray repair complementing 3): part of, ISS; IBA; IEA; ISO

GO term: Rad51C-XRCC3 complex
A DNA recombinase mediator complex that contains the Rad51 paralogs RAD51C and XRCC3, or orthologs thereof.
Identifier: GO:0033065
Synonyms: CX3 complex; Rad55-Rad57 complex
Parent terms: is a DNA recombinase mediator complex; is a nuclear protein-containing complex
